Organism: Homo sapiens
Source: Harmonizome
Chemical ligand-receptor interactions curated by experts

## D-tryptophan
The D-enantiomer of tryptophan. (Chemical Entities of Biological Interest Ontology, CHEBI_16296)
Genes: HCAR3

## L-888 291
Genes: PTGDR, PTGDR2

## PYY-(3-36) (pig)
Genes: NPY2R

## ShK(L5)
Genes: KCNA3

## miconazole
A racemate composed of equimolar amounts of (R)- and (S)-miconazole. Used (as its nitrate salt) to treat skin infections such as athlete's foot, jock itch, ringworm and other fungal skin infections. It inhibits the synthesis of ergosterol, a critical component of fungal cell membranes. (Chemical Entities of Biological Interest Ontology, CHEBI_6923)
Genes: TRPM2, TRPV5

## UCCF-029
Genes: CFTR

## rimonabant
Genes: CNR1, GPR55

## BQ788
Genes: EDNRB

## AMG 9810
Genes: TRPV1

## imiquimod
An imidazoquinoline that has formula C14H16N4. (Chemical Entities of Biological Interest Ontology, CHEBI_36704)
Genes: TLR7, TLR8

## RWJ-351647
Genes: AVPR1A, AVPR2

## phosphatidylserine
Genes: ADGRB1

## MRS2768
Genes: P2RY2

## salbutamol
Genes: ADRB2

## galanin(1-11)
Genes: GALR1, GALR2

## MK-886
Genes: PPARA

## PF3845
Genes: FAAH

## moexipril
Genes: ACE

## fenoterol
Genes: ADRB2

## lidocaine
The monocarboxylic acid amide resulting from the formal condensation of N,N-diethylglycine with 2,6-dimethylaniline. (Chemical Entities of Biological Interest Ontology, CHEBI_6456)
Genes: SCN10A, SCN2A, SCN4A, SCN5A, SCN9A

## BPH-252
Genes: GGPS1

## L-731128
Genes: FDFT1

## GLP-2-(1-29) (rat)
Genes: GLP2R

## BIM 23034
Genes: SSTR2, SSTR3

## (RS)-5-diphosphomevalonate
Genes: MVK

## promazine
Genes: DRD2, DRD3

## GSK 172981
Genes: TACR3

## erlotinib
Genes: EGFR

## SSR 146977
Genes: TACR3

## compound 1 [PMID:20080612]
Genes: PTGER2


Collection: Guide to Pharmacology Chemical Ligands of Receptors
